Organism: Homo sapiens
Source: Harmonizome dataset GeneRIF Biological Term Annotations
Set type: biological term
Association: gene-biological term associations from literature-supported statements describing functions of genes
Measurement: association by literature curation

Genes (7):
- RRM1 (ribonucleotide reductase catalytic subunit M1)
- POR (cytochrome p450 oxidoreductase)
- NPPA (natriuretic peptide A)
- TGFB1 (transforming growth factor beta 1)
- TXNRD1 (thioredoxin reductase 1)
- HMOX1 (heme oxygenase 1)
- TRPV1 (transient receptor potential cation channel subfamily V member 1)

Gene set: gadolinium
